ST7-AS1
Homo sapiens, Enrichr library lncHUB lncRNA Co-Expression

Set type: genes whose expression correlates most with the named gene across public RNA-seq samples
Resource: https://amp.pharm.mssm.edu/lnchub/

Genes (100):
IP6K1, SMARCD3, ATAT1, POMT2, TCEA2, CAPZA2, POMGNT2, MMP16, TMEM240, NCAM1, RILPL1, PCBP4, RFTN2, C2orf80, OR8B4, MET, GPR173, FAM120C, TUBB2B, PCDHGA1, ZNF862, PHLPP1, METRN, EID2B, MTX3,
FIS1, ATP6V0E2, OLIG2, ELAC1, ST7, PCDHGA7, MIR9-1HG, PURG, DPF1, PCDHGA6, ZBED11, ARIH2OS, GPRC5B, PCDHGA5, NOVA1, PCDHGA4, POU6F1, THRA, PCDHGB3, IL17RD, MTFR1L, PCDHGB2, SPACDR, SOX11, CACNG7,
HFM1, ZNF853, CRYGA, ZBTB47, DCAKD, DCLK2, FMC1, GRIK4, TSC22D4, VPS37D, PCDHGB4, CASTOR3P, PEX39, FAM229B, UBE2D4, PCDHGA8, PCDHGA3, BCAN, HSD11B1L, PCDHGB6, FAT3, CDKL3, NKAIN4, APBA2, CADM4,
PCDHGA2, POMT1, INCA1, CRMP1, DNAJC18, TMEM8B, FAM181B, NICN1, PCDHGB1, ZNF425, GPSM1, ID4, TTYH1, CLCN6, OLIG1, RAB41, DIPK1C, SHISA4, CTTNBP2, ZNF843, NLGN2, C3orf18, PCDHGA11, CLIP2, IQCK
